Alzheimer's disease without neurofibrillary tangles
Homo sapiens, Enrichr library Rare Diseases AutoRIF Gene Lists

Set type: genes associated with a disease
Resource: https://amp.pharm.mssm.edu/geneshot/

Genes (113):
GAPDH, GSS, NUCLEOLIN, CDK5R1, CD68, CASP3, MAP1B, CASP6, TGFB1, SRC, PHF1, ARC, ITM2B, TRPM2, PGC, PTGS2, HP, NPC1, MAPK8, HDAC6, RD3, BACE1, DYRK1A, UBC, GSK3B,
CASP1, BIN1, IDE, CDK4, RHO, SOD1, LRP1, CASP8, NGF, CHAT, PTMS, NPY, PTEN, NOS2, PI3, MAP2, GRN, GAN, GFAP, C3, MAPT, CCNB1, HSPB1, POLE, PSEN1,
FAS, APP, STAR, PDC, PICALM, AIF1, CDK5, FYN, NPS, TG, STUB1, THY1, IAPP, CA2, NTS, C4B, NFE2L2, MALL, UBB, SNAP25, BCL2, CA1, APOE, ACE, RIDA,
BAX, S100B, PRNP, HMOX1, SMAD2, NES, BDNF, FGF2, PIN1, REN, CHRNA7, CTNNB1, DLG4, CA3, PPP2CA, LRRK2, TNF, TREM2, PRKN, RCAN1, UCHL1, CRP, CD4, CLU, AFM,
GAL, PSEN2, NME2, KY, TYR, PHF6, SQSTM1, PSD, COIL, MTOR, BCHE, SNCA, CA4
